# GO0017153 sodium:dicarboxylate symporter activity

Organism: Mus musculus
Source: miEAA, miRWalk GO mature

microRNAs (11):
mmu-miR-181a-5p, mmu-miR-340-5p, mmu-miR-26a-5p, mmu-miR-17-5p, mmu-miR-9-5p, mmu-miR-136-5p, mmu-miR-7b-5p, mmu-miR-15a-5p, mmu-miR-149-5p, mmu-miR-301b-3p, mmu-miR-297a-5p
